proteasome accessory complex
Caenorhabditis elegans, Gene Ontology annotations

A protein complex, that caps one or both ends of the proteasome core complex and regulates entry into, or exit from, the proteasome core complex.

Identifier: GO:0022624
Parent terms: is a protein-containing complex; part of proteasome complex; part of intracellular anatomical structure
Child terms with annotated genes: proteasome regulatory particle (24); proteasome activator complex (1)
Aspect: cellular component
Evidence codes: IEA electronic annotation; TAS traceable author statement

Genes annotated directly (2):
- rpn-1 (26S proteasome non-ATPase regulatory subunit 2): part of, IEA
- rpn-6.1 (putative 26S proteasome regulatory subunit rpn-6.1): part of, TAS PMID:22922647

Further genes annotated to more specific terms (23):
- C10G11.8 (AAA+ ATPase domain-containing protein)
- dss-1 (putative 26S proteasome complex subunit dss-1)
- F37A4.5 (Mov34/MPN/PAD-1 family protein)
- F56F11.4 (AAA+ ATPase domain-containing protein)
- psmd-9 (putative 26S proteasome non-ATPase regulatory subunit 9)
- psme-3 (Proteasome activator PA28 C-terminal domain-containing protein;Proteasome activator complex subunit 3)
- rpn-10 (26S proteasome non-ATPase regulatory subunit 4)
- rpn-11 (26S proteasome non-ATPase regulatory subunit 14)
- rpn-12 (26S proteasome non-ATPase regulatory subunit 8)
- rpn-13 (Proteasomal ubiquitin receptor ADRM1 homolog)
- rpn-2 (26S proteasome non-ATPase regulatory subunit 1)
- rpn-3 (26S proteasome non-ATPase regulatory subunit 3)
- rpn-5 (PCI domain-containing protein)
- rpn-6.2 (putative 26S proteasome regulatory subunit rpn-6.2)
- rpn-7 (26S proteasome non-ATPase regulatory subunit 6)
- rpn-8 (26S proteasome non-ATPase regulatory subunit 7)
- rpn-9 (26S proteasome non-ATPase regulatory subunit 13)
- rpt-1 (26S proteasome regulatory subunit 7)
- rpt-2 (putative 26S proteasome regulatory subunit 4)
- rpt-3 (putative 26S proteasome regulatory subunit 6B)
- rpt-4 (putative 26S proteasome regulatory subunit 10B)
- rpt-5 (26S protease regulatory subunit 6A)
- rpt-6 (26S proteasome regulatory subunit 8)
